# saccharopine dehydrogenase (NAD+, L-glutamate-forming) activity

Organism: Homo sapiens
Source: Gene Ontology annotations
Aspect: molecular function
Evidence codes: EXP inferred from experiment; IEA electronic annotation; IMP mutant phenotype

Catalysis of the reaction: L-saccharopine + H2O + NAD+ = L-glutamate + allysine + H+ + NADH.

Genes annotated directly (1):
- AASS (aminoadipate-semialdehyde synthase): enables, IMP PMID:10775527; EXP PMID:463877; IEA

Identifier: GO:0047131
Parent terms: is a saccharopine dehydrogenase activity
